microRNA set: SNX18
Species: Homo sapiens
Database: miEAA, NPInter mature

microRNAs (35):
- hsa-miR-1207-3p
- hsa-miR-1208
- hsa-miR-127-3p
- hsa-miR-1278
- hsa-miR-147a
- hsa-miR-1537-3p
- hsa-miR-155-3p
- hsa-miR-181a-2-3p
- hsa-miR-193b-3p
- hsa-miR-221-3p
- hsa-miR-222-3p
- hsa-miR-29a-3p
- hsa-miR-29b-1-5p
- hsa-miR-30a-3p
- hsa-miR-30e-3p
- hsa-miR-3128
- hsa-miR-3136-5p
- hsa-miR-3157-5p
- hsa-miR-32-3p
- hsa-miR-362-3p
- hsa-miR-384
- hsa-miR-410-3p
- hsa-miR-4328
- hsa-miR-452-3p
- hsa-miR-4676-3p
- hsa-miR-500b-5p
- hsa-miR-513a-3p
- hsa-miR-548g-3p
- hsa-miR-641
- hsa-miR-644a
- hsa-miR-656-3p
- hsa-miR-661
- hsa-miR-892c-3p
- hsa-miR-93-3p
- hsa-miR-935
